Organism: Homo sapiens
Source: miEAA, miRTarBase mature

microRNAs (48):
hsa-miR-1255a hsa-miR-1255b-5p hsa-miR-1265 hsa-miR-181a-2-3p hsa-miR-185-5p hsa-miR-191-5p hsa-miR-193b-3p hsa-miR-21-5p hsa-miR-212-5p hsa-miR-2392 hsa-miR-3123 hsa-miR-3150b-3p hsa-miR-3189-3p hsa-miR-335-3p hsa-miR-33a-3p hsa-miR-3692-3p hsa-miR-3976 hsa-miR-4306 hsa-miR-4436b-5p hsa-miR-4445-5p hsa-miR-4644 hsa-miR-4712-3p hsa-miR-4742-3p hsa-miR-4764-3p hsa-miR-4784
hsa-miR-4793-5p hsa-miR-483-3p hsa-miR-486-5p hsa-miR-494-3p hsa-miR-499b-5p hsa-miR-502-5p hsa-miR-510-3p hsa-miR-5186 hsa-miR-539-5p hsa-miR-562 hsa-miR-5696 hsa-miR-579-3p hsa-miR-586 hsa-miR-635 hsa-miR-6509-3p hsa-miR-664b-3p hsa-miR-668-3p hsa-miR-6758-5p hsa-miR-6774-5p hsa-miR-6856-5p hsa-miR-6888-5p hsa-miR-8068 hsa-miR-877-3p

microRNA set: BASP1
